hippocampal cell line
Homo sapiens, Harmonizome dataset TISSUES Text-mining Tissue Protein Expression Evidence Scores

Set type: tissue
Association: protein-tissue associations from automated text-mining of biomedical literature
Measurement: association by text-mining

Genes (99):
GPR75, CLK3, VAC14, MARCKS, GPR12, TAF15, DYRK2, RXFP4, PLD1, NQO2, TBCA, ALOX12, IGKV3-20, FIG4, APOD, NR3C1, CST6, STC2, RHOB, BDNF, PDE2A, DYRK1A, HPCA, RXFP3, GPR39,
AIFM1, RGS16, PRNP, STIM2, STIM1, CREB1, KLF9, ESR1, CREBBP, S100A11, DCD, FGF2, PTGS2, IMPA1, KCNJ11, HTT, NEUROD1, HDAC9, DAXX, HSPA4, NAA50, OPRK1, SLC7A11, AMPH, ESR2,
MAPK8, BAX, NGF, PRDX2, DNM1, CASP3, HDAC4, PEBP1, CST4, DRD4, HSPD1, CTSS, CASP8, POLI, NTF3, ARRB1, GLI3, ARG1, TRAF3, ITPR3, DAO, CDC25A, CCN1, GRN, TRPC1,
STC1, VDR, ITPR1, EWSR1, APP, SPHK1, HMOX1, ATF4, RTN4, PPARD, FUS, GC, GNAQ, EIF2S1, FNDC5, SMPD1, IL6, STAT3, PCNA, PNP, GLI1, CAST, GRM5, MAOA
